# cerebellum vermis hypoplasia

Organism: Mus musculus (genes given as human orthologs)
Source: Harmonizome dataset MPO Gene-Phenotype Associations
Set type: phenotype
Association: gene-phenotype associations from phenotyping studies of knockout mice
Measurement: association by various assays depending on phenotype

underdevelopment or reduced size, usually due to a reduced number of cells, in the vermis (Mammalian Phenotype Ontology, MP_0000866)

Genes (9):
- L1CAM (L1 cell adhesion molecule)
- ZNF423 (zinc finger protein 423)
- ZIC4 (Zic family zinc finger 4)
- ZIC1 (Zic family zinc finger 1)
- MSX2 (msh homeobox 2)
- CERS1 (ceramide synthase 1)
- MKS1 (MKS transition zone complex subunit 1)
- TMEM67 (transmembrane protein 67)
- CACNA2D2 (calcium voltage-gated channel auxiliary subunit alpha2delta 2)

Link: http://www.informatics.jax.org/searches/Phat.cgi?id=MP:0000866
